Organism: Homo sapiens
Source: Rat Genome Database disease ontology annotations
Evidence codes: EXP inferred from experiment; IAGP association of genotype and phenotype

Genes annotated directly (3):
- DNM2 (dynamin 2): EXP from CTD; IAGP from ClinVar; IAGP from OMIM; 26 more
- MFN2 (mitofusin 2): IAGP from ClinVar PMID:18316077
- SCN9A (sodium voltage-gated channel alpha subunit 9): IAGP from ClinVar PMID:25741868

Disease: Charcot-Marie-Tooth disease dominant intermediate B
A Charcot-Marie-Tooth disease intermediate type that has material basis in mutation in the gene encoding dynamin-2 (DNM2).
Identifier: DOID:0110197
Synonyms: Charcot-Marie-Tooth Neuropathy, Dominant Intermediate B; CMTDI1; CMTDIB; DI-CMTB; DNM2-related intermediate Charcot-Marie-Tooth neuropathy
Parent terms: is a Charcot-Marie-Tooth disease intermediate type; is a autosomal dominant disease
